GO term: steroid Delta-isomerase activity
Species: Aspergillus nidulans FGSC A4
Database: Gene Ontology annotations
Description: Catalysis of the reaction: a 3-oxo-delta(5)-steroid = a 3-oxo-delta(4)-steroid.
Identifier: GO:0004769
Synonyms: steroid D-isomerase activity
Parent terms: is a intramolecular oxidoreductase activity, transposing C=C bonds
Aspect: molecular function
Evidence codes: IBA biological aspect of ancestor

Genes annotated directly (1):
- ANIA_07211 (EXPERA domain-containing protein): enables, IBA
